# Rhabdomyolysis

Organism: Rattus norvegicus
Source: Rat Genome Database disease ontology annotations
Evidence codes: IEP expression pattern; ISO sequence orthology

Necrosis or disintegration of skeletal muscle often followed by myoglobinuria.

Genes annotated directly (25):
- Cacna1s (calcium voltage-gated channel subunit alpha1 S): ISO from ClinVar PMID:25741868
- Pgm1 (phosphoglucomutase 1): ISO from ClinVar PMID:19625727
- Pgk1 (phosphoglycerate kinase 1): ISO from ClinVar PMID:28492532
- Scn4a (sodium voltage-gated channel alpha subunit 4): ISO from ClinVar PMID:12562902
- Ryr1 (ryanodine receptor 1): ISO from ClinVar PMID:28779239
- Alpl (alkaline phosphatase, biomineralization associated): ISO from ClinVar PMID:10332035
- Med27 (mediator complex subunit 27): ISO from ClinVar PMID:25741868
- Ahcy (adenosylhomocysteinase): ISO from ClinVar PMID:16736098
- Cyp2c79 (cytochrome P450, family 2, subfamily c, polypeptide 79): ISO from CTD PMID:15365880
- Hmox1 (heme oxygenase 1): treatment, IEP PMID:21726176
- Alas1 (5'-aminolevulinate synthase 1): IEP PMID:16846079
- mt-Cytb (cytochrome b, mitochondrial): ISO from ClinVar PMID:10502593
- Hivep2 (HIVEP zinc finger 2): ISO from ClinVar PMID:12527760
- Bicd2 (BICD cargo adaptor 2): ISO from ClinVar PMID:25741868
- Pfkm (phosphofructokinase, muscle): ISO from ClinVar PMID:24033266
- Pygm (glycogen phosphorylase, muscle associated): ISO from ClinVar PMID:25741868
- Tango2 (transport and golgi organization 2 homolog): ISO from ClinVar PMID:25741868
- Hadha (hydroxyacyl-CoA dehydrogenase trifunctional multienzyme complex subunit alpha): ISO from ClinVar PMID:10352164
- Myh3 (myosin heavy chain 3): ISO from ClinVar PMID:16642020
- Alox5 (arachidonate 5-lipoxygenase): ISO from ClinVar PMID:25741868
- Havcr1 (hepatitis A virus cellular receptor 1): IEP PMID:22937747
- Cftr (CF transmembrane conductance regulator): ISO from ClinVar PMID:12955726
- Sbds (Sbds, ribosome maturation factor): ISO from ClinVar PMID:12496757
- Cpt2 (carnitine palmitoyltransferase 2): ISO from ClinVar PMID:10090476
- Ins2 (insulin 2): ISO from CTD PMID:12243603

Further genes annotated to more specific terms (9):
- Atp2a2 (ATPase sarcoplasmic/endoplasmic reticulum Ca2+ transporting 2)
- Dmd (dystrophin)
- Gsr (glutathione-disulfide reductase)
- Ldha (lactate dehydrogenase A)
- Lpin1 (lipin 1)
- mt-Co1 (cytochrome c oxidase I, mitochondrial)
- Obscn (obscurin, cytoskeletal calmodulin and titin-interacting RhoGEF)
- Pgam2 (phosphoglycerate mutase 2)
- Trappc2l (trafficking protein particle complex subunit 2L)

Identifier: DOID:9000884
Synonyms: Rhabdomyolyses
Parent terms: is a muscular disease
Child terms with annotated genes: myoglobinuria (6); TANGO2-related metabolic encephalopathy and arrythmias (2); Rhabdomyolysis, Cerivastatin-Induced (1); Progressive Early-Onset Encephalopathy with Episodic Rhabdomyolysis (1); Rhabdomyolysis 1 (1); Rhabdomyolysis 2 (1)
